# CHEMBL1632158

Organism: Homo sapiens
Source: Probes & Drugs

Targets (10):
- ADRA2B (adrenoceptor alpha 2B): biochemical pActivity 5.9
- CHRM2 (cholinergic receptor muscarinic 2): biochemical pActivity 5.6
- HRH1 (histamine receptor H1): biochemical pActivity 5.9
- HRH2 (histamine receptor H2): biochemical pActivity 5.5
- HTR1D (5-hydroxytryptamine receptor 1D): biochemical pActivity 5.5
- HTR2A (5-hydroxytryptamine receptor 2A): biochemical pActivity 5.2
- HTR2B (5-hydroxytryptamine receptor 2B): biochemical pActivity 6.5
- HTR3A (5-hydroxytryptamine receptor 3A): biochemical pActivity 5.6
- HTR4 (5-hydroxytryptamine receptor 4): cellular pActivity 9.97
- SIGMAR1 (sigma receptor chaperone 1): biochemical pActivity 6.4
